Disease: benign familial infantile seizures 2
Species: Rattus norvegicus
Database: Rat Genome Database disease ontology annotations
Description: A benign familial infantile epilepsy that is characterized by afebrile partial complex or generalized tonic-clonic seizures occurring between 3 and 12 months of age with a good response to medication and no neurologic sequelae and that has material basis in mutation in the PRRT2 gene on chromosome 16p11.
Identifier: DOID:0081115
Synonyms: Benign Familial Infantile Convulsions 2; BFIC2; BFIS2
Parent terms: is a autosomal dominant disease; is a benign familial infantile epilepsy
Evidence codes: ISO sequence orthology

Genes annotated directly (1):
- Prrt2 (proline-rich transmembrane protein 2): ISO from OMIM; ISO from ClinVar PMID:25741868
